Gene list: abnormality of the corpus callosum
Species: Homo sapiens
Database: Harmonizome dataset HPO Gene-Disease Associations
Description: Abnormality of the corpus callosum. (Human Phenotype Ontology, HP_0001273)
Link: http://compbio.charite.de/hpoweb/showterm?id=HP:0001273
Set type: phenotype
Association: gene-phenotype associations by mapping disease genes to disease phenotypes
Measurement: association by data aggregation

Genes (296):
ABAT, ACO2, ACTB, AHDC1, AHI1, AIMP1, AKT3, ALX3, ALX4, AMER1, AMPD2, AMT, ANKRD11, AP4B1, ARFGEF2, ARHGAP31, ARID1A, ARID1B, ARL13B, ARNT2, ARX, ASNS, ASPM, ASXL1, ATL1,
ATP8A2, ATRX, B3GALNT2, B3GLCT, B3GNT1, B9D1, B9D2, BAZ1B, BCOR, BMP4, BRAF, BUB1, BUB1B, BUB3, C12orf57, C2CD3, CC2D2A, CD96, CDON, CEP290, CEP41, CEP57, CHD7, CHL1, CHMP1A,
CILK1, CLIP2, CLP1, CNTN4, COG4, COL4A1, COX7B, CPLANE1, CPT2, CRBN, CREBBP, CRH, CRPPA, CSPP1, CTNNB1, CYP2U1, DARS1, DCHS1, DCX, DDHD2, DDX59, DHCR24, DHCR7, DIS3L2, DOCK7,
DPYD, DYNC1H1, DYNC2H1, DYNC2I1, DYNC2I2, EARS2, EFNB1, EHMT1, ELN, EMX2, EPG5, ERCC6, ERLIN2, FA2H, FAT4, FBXL4, FGFR1, FGFR2, FH, FIG4, FKRP, FKTN, FLII, FLVCR2, FOXG1,
GABRD, GBA2, GCSH, GDF1, GFM1, GJC2, GLDC, GLI2, GLI3, GLUL, GNAO1, GPC3, GPC4, GPSM2, GPX4, GTF2I, GTF2IRD1, HCCS, HESX1, HIBCH, HIC1, HRAS, HSD17B4, HYLS1, IBA57,
IER3IP1, IFT80, IGBP1, INPP5E, KAT6B, KCNAB2, KCNQ2, KCNT1, KCTD7, KIF2A, KIF5C, KIF7, KIFBP, KRAS, L1CAM, L2HGDH, LARGE1, LETM1, LIG4, LIMK1, LMNB1, LRP2, LYRM7, MBTPS2, MCOLN1,
MCPH1, MED12, MEF2C, MID1, MIPOL1, MKS1, MLH1, MOCS1, MOCS2, MOGS, MPLKIP, MRPS16, MRPS22, MSH2, MSH6, MTRFR, NAA10, NDE1, NELFA, NEXMIF, NFIX, NPHP1, NSD1, NSD2, NSUN2,
NT5C2, OFD1, OTX2, PAFAH1B1, PCNT, PDHA1, PDHX, PDYN, PEX1, PHGDH, PIEZO2, PIGA, PIK3R2, PMS2, PNKP, POLR3A, POMGNT1, POMGNT2, POMK, POMT1, POMT2, PORCN, PRDM16, PROKR2, PRRX1,
PSAP, PSAT1, PTCH1, PTDSS1, PTEN, PYCR1, QARS, RAB18, RAB23, RAB3GAP1, RAB3GAP2, RAI1, RB1, RBM10, RECQL4, RFC2, RMND1, RNU4ATAC, RPGRIP1, RPGRIP1L, RPS6KA3, RTTN, RXYLT1, SALL1, SEMA3E,
SEPSECS, SETBP1, SHANK3, SHH, SIX3, SIX6, SKI, SLC12A6, SLC25A19, SLC35A2, SLC6A8, SLC9A6, SMARCA4, SMARCB1, SMARCE1, SNAP29, SNIP1, SOX11, SOX2, SOX3, SPG11, SPTAN1, STAMBP, STXBP1, SZT2,
TAF2, TARS2, TBC1D20, TBL2, TCF4, TCTN1, TCTN2, TECPR2, TMCO1, TMEM138, TMEM216, TMEM231, TMEM237, TMEM67, TMEM70, TRAPPC9, TREM2, TSC1, TSC2, TUBA1A, TUBB2A, TUBB2B, TUBB3, TYR, TYROBP,
UBE3B, UPF3B, VAX1, VIPAS39, VPS13B, VPS33B, VPS53, VTI1A, WDPCP, WDR35, WDR62, WDR81, WNT3, YWHAE, ZBTB18, ZBTB20, ZDHHC9, ZEB2, ZFYVE26, ZNF423, ZSWIM6
